microRNA set: ANKRD36B
Species: Homo sapiens
Database: miEAA, NPInter mature

microRNAs (1):
- hsa-miR-615-3p
